# optic nerve development (GO:0021554)

Organism: Homo sapiens
Source: miEAA, GO Annotations indirect mature

microRNAs (29):
hsa-miR-1207-5p hsa-miR-1237-5p hsa-miR-1321 hsa-miR-16-5p hsa-miR-2277-5p hsa-miR-3148 hsa-miR-3184-5p hsa-miR-423-5p hsa-miR-4270 hsa-miR-4441 hsa-miR-4488 hsa-miR-4649-5p hsa-miR-4688 hsa-miR-4697-5p hsa-miR-4739 hsa-miR-4756-5p hsa-miR-4763-3p hsa-miR-486-3p hsa-miR-5090 hsa-miR-570-3p hsa-miR-6721-5p hsa-miR-6729-5p hsa-miR-6743-5p hsa-miR-6754-5p hsa-miR-6775-5p
hsa-miR-6805-5p hsa-miR-7106-5p hsa-miR-744-5p hsa-miR-766-5p
